Organism: Homo sapiens
Source: Harmonizome dataset HMDB Metabolites of Enzymes
Set type: metabolite
Association: protein-metabolite associations by manual literature curation
Measurement: association by literature curation

Genes (56):
ALDH1A1, ALDH1A2, CRABP1, CRABP2, CYP19A1, CYP1A1, CYP1A2, CYP1B1, CYP2A13, CYP2A6, CYP2A7, CYP2B6, CYP2C18, CYP2C19, CYP2C8, CYP2C9, CYP2D6, CYP2E1, CYP2F1, CYP2J2, CYP2S1, CYP3A4, CYP3A43, CYP3A5, CYP3A7,
CYP4A11, CYP4A22, CYP4B1, CYP4X1, CYP4Z1, NCOR2, RARA, RARB, RARG, RARRES1, RXRA, RXRB, RXRG, UGT1A1, UGT1A10, UGT1A3, UGT1A4, UGT1A5, UGT1A6, UGT1A7, UGT1A8, UGT1A9, UGT2A1, UGT2A3, UGT2B10,
UGT2B11, UGT2B15, UGT2B17, UGT2B28, UGT2B4, UGT2B7

Set: All-trans-retinoic acid
A retinoic acid in which all four exocyclic double bonds have E- (trans-) geometry. (Chemical Entities of Biological Interest Ontology, CHEBI_15367)
Link: http://www.hmdb.ca/metabolites/HMDB01852
